Organism: Rattus norvegicus
Source: Gene Ontology annotations
Aspect: biological process
Evidence codes: IBA biological aspect of ancestor; IDA direct assay; ISO sequence orthology

Genes annotated directly (1):
- Fhit (fragile histidine triad diadenosine triphosphatase): involved in, IDA PMID:16359767; IBA; ISO

GO term: diadenosine triphosphate catabolic process
The chemical reactions and pathways resulting in the breakdown of diadenosine triphosphate, a derivative of the nucleoside adenosine with three phosphate groups attached.
Identifier: GO:0015964
Synonyms: diadenosine triphosphate breakdown; diadenosine triphosphate catabolism; diadenosine triphosphate degradation
Parent terms: is a diadenosine polyphosphate catabolic process
